Organism: Homo sapiens
Source: Harmonizome dataset GeneRIF Biological Term Annotations
Set type: biological term
Association: gene-biological term associations from literature-supported statements describing functions of genes
Measurement: association by literature curation

Genes (52):
- ACP3 (acid phosphatase 3)
- ACTA1 (actin alpha 1, skeletal muscle)
- ANXA2 (annexin A2)
- APOBEC3F (apolipoprotein B mRNA editing enzyme catalytic subunit 3F)
- APOBEC3G (apolipoprotein B mRNA editing enzyme catalytic subunit 3G)
- APOE (apolipoprotein E)
- AREG (amphiregulin)
- ARF1 (ARF GTPase 1)
- AXL (AXL receptor tyrosine kinase)
- BCL2 (BCL2 apoptosis regulator)
- BST2 (bone marrow stromal cell antigen 2)
- BTRC (beta-transducin repeat containing E3 ubiquitin protein ligase)
- CCL2 (C-C motif chemokine ligand 2)
- CD81 (CD81 molecule)
- CLEC1B (C-type lectin domain family 1 member B)
- CUL5 (cullin 5)
- EIF4H (eukaryotic translation initiation factor 4H)
- GAS6 (growth arrest specific 6)
- GBF1 (golgi brefeldin A resistant guanine nucleotide exchange factor 1)
- GPA33 (glycoprotein A33)
- HAVCR1 (hepatitis A virus cellular receptor 1)
- HAVCR2 (hepatitis A virus cellular receptor 2)
- HSPA5 (heat shock protein family A (Hsp70) member 5)
- IER3 (immediate early response 3)
- LDLR (low density lipoprotein receptor)
- LMNA (lamin A/C)
- LMNB1 (lamin B1)
- LRP1 (LDL receptor related protein 1)
- MBL2 (mannose binding lectin 2)
- MOV10 (Mov10 RNA helicase)
- MYO5A (myosin VA)
- PDCD6IP (programmed cell death 6 interacting protein)
- PDPN (podoplanin)
- PML (PML nuclear body scaffold)
- PTEN (phosphatase and tensin homolog)
- RAB1A (RAB1A, member RAS oncogene family)
- RAB1B (RAB1B, member RAS oncogene family)
- RAB43 (RAB43, member RAS oncogene family)
- RIGI (RNA sensor RIG-I)
- RN7SL1 (RNA component of signal recognition particle 7SL1)
- SCARB1 (scavenger receptor class B member 1)
- SRSF1 (serine and arginine rich splicing factor 1)
- SRSF2 (serine and arginine rich splicing factor 2)
- SRSF7 (serine and arginine rich splicing factor 7)
- STAU1 (staufen double-stranded RNA binding protein 1)
- TIMD4 (T cell immunoglobulin and mucin domain containing 4)
- TOP2A (DNA topoisomerase II alpha)
- TOP2B (DNA topoisomerase II beta)
- TRAF6 (TNF receptor associated factor 6)
- TRIM5 (tripartite motif containing 5)
- ZC3HAV1 (zinc finger CCCH-type containing, antiviral 1)
- ZFP36 (ZFP36 zinc finger CCCH-type)

Set: virion
The complete fully infectious extracellular virus particle. (Gene Ontology, GO_0019012)
